podocyte development
Gallus gallus, Gene Ontology annotations

The process whose specific outcome is the progression of a glomerular visceral epithelial cell over time, from its formation to the mature structure. A glomerular visceral epithelial cell is a specialized epithelial cell that contains 'feet' that interdigitate with the 'feet' of other glomerular epithelial cells.

Identifier: GO:0072015
Synonyms: glomerular visceral epithelial cell development
Parent terms: is a glomerular epithelial cell development; part of podocyte differentiation
Child terms with annotated genes: metanephric podocyte development (1)
Aspect: biological process
Evidence codes: IEA electronic annotation

Genes annotated directly (3):
- MYO1E (myosin IE): involved in, IEA
- NOTCH2 (notch 2): involved in, IEA
- JAG1 (jagged canonical Notch ligand 1): involved in, IEA

Further genes annotated to more specific terms (1):
NPHS2
